Organism: Rattus norvegicus
Source: Rat Genome Database disease ontology annotations
Evidence codes: ISO sequence orthology

Genes annotated directly (2):
- Cftr (CF transmembrane conductance regulator): ISO from CTD; ISO from OMIM; ISO from ClinVar PMID:10077727; 12 more
- Scnn1b (sodium channel epithelial 1 subunit beta): ISO from CTD; ISO from OMIM; ISO from ClinVar PMID:12714866

Disease: bronchiectasis 1
A bronchiectasis that has material basis in mutation in the gene encoding the beta subunit of the epithelial sodium channel on chromosome 16p12.
Identifier: DOID:0080526
Synonyms: BESC1; bronchiectasis with or without elevated sweat chloride 1
Parent terms: is a autosomal dominant disease; is a bronchiectasis
